# globus pallidus development

Organism: Sus scrofa
Source: Gene Ontology annotations
Aspect: biological process
Evidence codes: IEA electronic annotation

The progression of the globus pallidus over time from its initial formation until its mature state. The globus pallidus is one of the basal ganglia involved with control of voluntary movement in the brain.

Genes annotated directly (1):
- NKX2-1 (NK2 homeobox 1): involved in, IEA

Identifier: GO:0021759
Synonyms: pallidum development
Parent terms: is a neural nucleus development; part of diencephalon development
